# GO0060059 embryonic retina morphogenesis in camera type eye

Organism: Mus musculus
Source: miEAA, miRWalk GO mature

microRNAs (6):
mmu-miR-136-5p, mmu-miR-149-5p, mmu-miR-26a-5p, mmu-miR-30e-5p, mmu-miR-340-5p, mmu-miR-9-5p
